Organism: Homo sapiens
Source: Probes & Drugs

Targets (13):
- BLM (BLM RecQ like helicase): biochemical pActivity 4.75
- DNAB: biochemical pActivity 4.62
- FTL (ferritin light chain): biochemical pActivity 4.45
- GPR35 (G protein-coupled receptor 35): biochemical pActivity 5.67
- KMT2A (lysine methyltransferase 2A): biochemical pActivity 5.0
- MEN1 (menin 1): biochemical pActivity 5.0
- NPSR1 (neuropeptide S receptor 1): biochemical pActivity 5.2
- POLB (DNA polymerase beta): biochemical pActivity 4.05
- PTPN11 (protein tyrosine phosphatase non-receptor type 11): biochemical pActivity 6.5
- RAD51 (RAD51 recombinase): biochemical pActivity 5.11
- RORC (RAR related orphan receptor C): biochemical pActivity 5.45
- SMN1 (survival of motor neuron 1, telomeric): biochemical pActivity 5.5
- TGR: biochemical pActivity 4.9

Compound: EcDsbB-IN-10
